hlh-27 (BHLH domain-containing protein) (part 1 of 2)
Caenorhabditis elegans, TF2DNA, genes with a predicted binding site upstream

Predicted targets (5470):
npr-27 srh-213 srd-5 F47B8.3 arx-7 zhp-3 F55B12.10 srbc-27 ilys-6 F53C3.11 T28F2.1 H03E18.1 ftn-1 ZC395.5 C34E11.7 srh-92 C13B7.6 F40F4.7 F27B3.5 C25F9.2 ZK813.5 parn-1 R05G6.11 gar-2 clec-127
F53H2.3 Y50D7A.13 H14A12.3 C05E4.12 xbx-3 inft-2 srg-19 clec-33 F53H4.3 pek-1 R09F10.8 trhr-1 Y95D11A.3 srt-11 rpl-34 C52B9.4 F55B11.3 C52E4.12 ins-6 npp-24 zipt-2.1 hlb-1 nfx-1 fubl-1 F56D2.8
flp-17 C50E3.6 lin-2 F17E9.3 cwn-1 gpaa-1 R04F11.2 clec-92 pid-2 dmsr-11 Y73E7A.3 fkb-6 msp-10 vhl-1 spp-18 tric-1B.1 K09C4.10 lido-12 daf-12 srz-82 epc-1 krr-1 F53B6.5 Y52B11A.10 W07G1.7
srt-59 cav-1 idpp-2 F18E3.11 slrp-1 Y57G11C.40 nhr-203 Y102A11A.2 exos-2 zipt-2.4 srb-17 fbxb-74 arrd-23 dsh-2 C24H12.12 bbs-1 B0563.1 C39B10.1 ZK688.7 M03F8.6 sdhd-1 C36B7.2 ham-2 Y40C7B.4 C24H10.4
Y94H6A.2 F56D6.13 ZC239.22 C02G6.3 Y54F10BM.12 Y46G5A.20 oac-19 hpo-26 mstr-1 ZK666.2 Y48G1C.11 acdh-7 enu-3.6 F54D12.8 fbxb-66 pmpl-1 srh-68 sru-13 cyy-1 F40G9.7 F56D5.2 F12E12.3 ZC317.1 T01E8.1 F56F4.3
C32D5.8 fbxb-82 clec-172 smd-1 twk-23 qns-1 fbxa-8 hpo-32 F58F9.11 idi-1 F27D9.4 W04H10.6 rol-6 rpi-1 his-71 F02H6.7 sox-3 T27E7.3 sqt-2 C38D9.8 arp-11 irld-52 F36A4.11 rga-1 cpna-3
die-1 spp-17 eif-3.H cct-2 srbc-62 dsh-1 asp-19 nspd-5 F01D5.5 math-45 vps-13D Y71G12B.23 sel-5 flwr-1 ZK643.7 mel-46 cec-5 F36H12.10 Y75B8A.6 T08G5.3 F26E4.4 rtel-1 rgs-4 srxa-16 arf-1
cri-1 ZK1307.9 K03B8.6 srz-29 H09G03.1 gras-1 pcf-11 pde-2 ctf-4 snf-6 mig-15 famk-1 hrg-9 adpr-1 ZK632.11 srw-103 pfut-1 dhs-3 F56A4.4 Y75B8A.34 cdk-1 F20B6.1 F45E1.2 K08F4.3 F14F7.4
irld-11 F16F9.1 mrt-2 sod-5 gap-2 T20F5.6 perm-1 ric-8 sra-17 pqn-51 ech-2 F53B1.2 K02E11.3 his-72 clik-3 EEED8.2 tufm-1 T04A6.1 dod-18 npp-6 K10C3.5 21ur-13277 unc-16 T04F8.8 lon-8
F40G9.18 C44C1.1 F19H6.5 W05H5.2 ttr-53 endu-1 C04E7.3 madf-10 F54D5.7 twk-5 marg-1 ssp-36 dnj-19 best-12 srh-55 F41B4.3 fbxa-170 dpy-13 ZK945.4 pzls-1 hcp-6 eif-3.K Y50D7A.8 B0205.5 ipla-6
Y2H9A.4 ZK1067.4 oxa-1 acs-2 srg-55 C44B11.6 cdk-12 M162.15 C54F6.15 chil-6 srx-54 K10H10.12 eif-2Bepsilon ZC190.2 slc-17.8 alg-4 F28B1.4 nlp-27 T09B4.5 ptr-15 M05D6.5 R06B9.5 ima-1 sra-13 eif-2gamma
Y106G6G.1 C17C3.3 arrd-18 unc-53 ptr-9 clec-98 R05G9.3 C34G6.3 cnnm-5 T22F3.12 K09E9.3 T17A3.12 F49C12.7 srdf-2.2 E04F6.4 clec-184 srh-193 T07H3.10 F09A5.2 Y95B8A.4 fbxa-1 ift-81 str-143 Y39B6A.1 rips-1
pqn-16 F12D9.2 Y46H3A.5 aex-6 mrpl-36 drd-5 str-48 VW02B12L.2 pde-12 B0244.10 mfsd-11 str-173 efhd-1 W03F11.4 rpa-2 M79.2 W05H9.4 catp-1 C52G5.2 tpp-2 srh-292 rpn-11 W03F9.9 21ur-13728 maoc-1
mboa-1 acp-1 cal-1 acs-17 sym-4 nssp-37 slc-25A10 prdx-3 F35H10.5 uvs-1 nhr-47 glod-4 F08H9.2 F13D12.8 cgp-1 C35C5.10 his-21 Y106G6E.1 F58G1.8 chs-2 let-504 tat-3 metl-9 tgt-2 dhc-1
R11.3 pud-2.2 F17H10.1 T11F9.7 tba-2 C02B4.3 C46C2.3 sumv-2 W03C9.2 Y54F10AM.8 C15B12.8 ssp-28 his-7 obr-1 K08D10.14 F54D5.3 tric-1B.2 F27C8.3 F17H10.2 msp-113 swah-1 vep-2 his-34 F31D4.2 C16A3.6
R11G1.7 srd-16 E02C12.10 F42A9.9 T04F8.3 rib-2 Y6E2A.10 ssp-32 tbcd-1 gipc-2 Y75D11A.6 H20E11.3 srh-270 Y41C4A.21 F59D12.5 C10A4.13 F26F12.5 Y66A7A.9 Y57G7A.8 nemp-1 ZK673.2 C16B8.3 C34E10.10 rrf-2 tra-2
F57A8.1 shn-1 C33E10.5 timm-17B.1 del-10 Y32G9A.3 twk-29 skr-7 ZC317.7 dpy-17 gst-35 F36D1.6 F44E2.4 clec-251 F59D6.1 C31H5.4 nhr-77 spp-21 maph-1.3 degl-1 C54F6.6 srh-284 T11F9.13 T25F10.4 frpr-18
W06A11.1 Y43D4A.5 W09C2.8 ZC504.1 Y22D7AR.3 T26H5.4 sec-61.A Y54F10AM.11 C04E7.5 fan-1 dct-19 C30F2.2 pgp-5 T24D8.6 R07E5.17 clec-99 F46H6.5 ptb-1 flp-5 end-1 C14C10.2 col-167 T09A5.15 usp-50 ser-5
mkk-4 C39D10.11 egl-27 atf-4 lgc-57 clec-150 F16B12.1 him-19 idhg-1 R13A5.11 F52E10.2 C49F5.8 nhr-7 cht-4 dpy-3 Y38C1AA.1 Y40H7A.10 T22D1.8 pro-1 syp-3 aha-1 his-37 str-57 srj-25 uev-2
W08E12.7 atg-4.1 C53A5.13 str-7 F32D1.7 wht-4 ttm-2 cyp-35A4 riok-1 Y51F10.7 tex-2 rde-11 Y105E8A.13 asp-12 ugt-52 C01G10.9 cls-1 src-1 hmg-1.1 T05H4.3 fnip-2 F36G3.3 C41C4.9 T22B11.3 mbtr-1
F23D12.10 cwf-19L2 T25B6.3 taf-6.1 clec-95 txt-11 F09B12.5 fog-1 lpd-8 C08E8.1 F22B7.1 soc-2 F55G7.3 col-58 C36B1.11 cld-9 Y18H1A.2 nucl-1 ndk-1 T06G6.4 caap-1 F43H9.3 pdr-1 F11D5.7 mep-1
riok-3 lmn-1 ect-2 C23H4.8 T04F3.1 F31F6.1 C16C10.13 F17C8.6 ptrg-1 JC8.7 K08D10.13 Y54E5A.8 glb-26 clec-53 vps-25 D2045.7 Y105C5A.26 W03A5.2 M142.5 dap-3 F19F10.8 T03F1.6 vps-20 clp-8 Y41D4A.7
R04B5.6 ttr-3 atg-7 K01A12.2 srh-174 K01D12.1 act-2 Y45F3A.1 ZK180.5 ify-1 T02D1.8 srx-66 gmap-1 otpl-6 acy-3 T02H6.3 W06E11.1 F33A8.7 rpl-24 W03C9.1 enu-3.2 lsy-2 old-2 vps-32.2 F35E12.2
K09D9.3 ZK1225.4 cox-6A nspe-5 F53E10.6 sca-1 ZK856.4 T05C3.6 dhs-13 srt-14 C32B5.15 nep-2 F07F6.1 W10C8.5 set-5 B0507.2 best-9 F54D5.17 ctl-3 T11F9.22 D1079.1 Y9C9A.13 cyp-25A3 hrpu-1 K09C8.8
sex-1 M01G12.6 Y77E11A.12 srw-44 icd-1 C44B12.6 ced-1 Y116A8C.19 bkip-1 fbxa-206 fasn-1 his-35 Y46D2A.3 C33A11.2 T19H12.2 F11D5.5 gnrr-5 sri-32 let-611 F41F3.8 mans-1 ruvb-1 K07E1.1 C36E6.8 pqn-62
R03D7.15 tppp-1 nhr-254 srh-192 sre-23 Y52E8A.6 F38B2.6 coq-3 R160.6 csc-1 comt-5 nobh-1 fbxa-66 Y69E1A.4 srd-9 srbc-58 idhg-2 nsun-1 rpb-7 F54D10.5 mnk-1 fbxa-85 C44C10.11 T22B7.4 cyb-3
smn-1 nhr-201 enu-3.1 clec-122 C31G12.4 C53B7.2 C14B4.2 R05D3.3 W01B11.6 C13A2.9 T23F6.3 ztf-27 F22B5.10 ZK973.1 Y43F8B.24 dbd-3 lipl-3 srab-13 sri-33 hlh-29 srh-130 unc-6 ugt-47 K11E4.6 F08F3.4
T10B10.4 nol-16 acly-1 cox-7C lin-46 alh-8 F37H8.7 R05G6.4 srw-130 mul-1 mett-10 tmem-231 Y45F10B.12 ugt-13 B0280.7 nas-29 T22F3.7 Y53F4B.5 Y82E9BR.20 asps-1 sws-1 decr-1.2 C03A3.1 syd-1 dhs-27
F54H12.5 ZC443.4 K09C6.8 math-1 F17C11.4 Y38H8A.7 M02B7.2 ZK154.6 lmbr-1 gsnl-1 nape-1 epn-1 flp-2 suf-1 math-7 syf-1 zhp-2 dxbp-1 Y46G5A.38 F35F10.5 glb-34 set-10 adm-2 irld-3 C33E10.10
C30G4.7 F31A3.3 dhhc-9 fbxb-5 slc-28.1 C14B9.3 AC8.12 pars-1 R01H2.2 ceh-54 ZK686.5 srh-257 sucg-1 W07G1.1 Y116A8C.467 K08B12.1 tap-1 zfp-2 W04G5.3 eat-16 C17C3.9 F13B12.2 F58D5.8 nuo-3 mop-25.2
Y48A6C.4 slcr-46.1 hsp-3 tax-6 ani-1 T20D4.16 sre-14 gfm-1 K01D12.7 M03B6.5 myo-5 gpa-13 F47H4.2 srj-4 T04A6.3 clec-181 rml-5 snr-4 crp-1 gon-14 his-19 che-13 scl-23 sdz-16 nlp-76
clc-33 R03H10.6 Y69A2AR.1 srz-85 rabi-1 Y57A10C.10 gfl-1 hot-5 C27B7.6 ver-2 acox-1.6 M70.1 sdz-12 R12C12.5 srh-216 glb-27 lron-3 pqn-24 unc-120 sec-20 nlp-70 dnj-29 oig-4 srh-52 K07C11.8
F54E7.9 srh-207 C08F11.7 tsp-11 F29A7.8 W04A8.6 C28D4.5 C03C10.7 lev-8 gadr-6 Y82E9BL.19 tofu-1 trpp-10 arrd-20 Y92H12A.2 F07G11.1 F17B5.1 F22B5.4 C07F11.2 Y37E11AL.9 C55A1.4 cyp-34A1 fbxc-38 mec-2 srdh-1
F58E6.11 nssp-43 clec-137 arf-6 marb-1 F43C11.10 R07B1.13 pept-2 Y38H6A.5 C45B2.6 cdh-1 C40H5.2 K09E9.1 ncr-1 nadk-2 mboa-3 M01H9.3 F27D9.7 F32H5.3 pgm-2 sre-4 irld-62 VF13D12L.3 let-767 Y53F4B.62
grd-8 F56C3.5 eri-5 K05B2.4 F49H12.4 F47B10.4 clec-219 cest-31 Y39B6A.30 clec-84 irx-1 C27B7.2 F56H1.3 F26H11.4 gtbp-1 T14A8.2 ZK154.1 B0025.5 F37A8.2 Y65B4BL.3 C53D6.6 T07D3.9 ndua-5 srbc-51 mekk-3
scd-1 col-158 Y43F11A.1 C03C10.2 Y51H7C.15 col-96 B0250.5 C09H10.9 rnp-2 gln-6 swm-1 dlk-1 C34F6.1 T02E1.6 vab-10 C54G6.3 C17G10.7 rev-3 col-85 col-149 chtb-1 pals-36 aff-1 rps-7 M02F4.3
toe-1 Y40A1A.2 C53D5.1 sknr-1 gly-7 taf-10 eif-3.E C55C3.8 T21E8.6 gda-1 aqp-4 fbxa-165 M110.8 F47C12.6 F42A10.5 F36D3.8 kcnl-1 mig-32 psf-2 D2023.6 ceh-27 slc-36.2 hum-7 C14C6.3 nhr-173
Y47H9C.9 T23B12.6 oac-45 lpin-1 arrd-24 grl-16 C49C3.15 B0302.2 alfa-1 lip-1 F10G7.10 K03D7.9 F11G11.13 F56C3.9 phat-7 R04A9.9 pas-6 srg-69 lec-5 T05F1.7 fbxb-119 C54E10.6 gtnt-44 K09F6.6 nlf-1
rpl-14 snet-1 Y44A6D.1 srh-206 M163.1 clec-249 tsp-14 ccdc-149 syg-1 act-1 nola-3 F44E7.9 srg-44 Y38A10A.2 F07A11.4 str-253 Y55F3C.4 fbxb-103 F59B2.14 F07C4.6 pph-4.1 lgc-34 F20B10.3 Y41D4B.17 C16D9.4
nep-1 ttr-29 C14A11.5 T07D10.1 Y43F8C.16 T18D3.1 gsp-3 F13C5.1 str-196 sre-34 irg-7 T05B4.12 Y54E2A.9 acr-14 pudl-2 cnp-3 unc-95 F37B4.10 F56C11.5 sco-1 Y39F10A.3 M01E5.4 F40F8.5 F01E11.3 col-165
F01D5.10 zipt-11 tmem-258 secs-1 srt-71 cyp-34A6 Y48G1C.12 poml-4 ntc-1 F41G3.10 sna-3 tin-9.1 osm-1 srh-116 K03H9.1 cogc-4 M02B1.3 C17G1.14 C44C10.12 ras-1 Y87G2A.13 F19G12.9 sqrd-1 C27A2.8 T21H3.1
hal-2 gst-16 T10G3.8 srh-222 npp-18 B0546.3 C17B7.12 spin-4 srx-13 srsx-17 enu-3.4 rsp-4 C08F11.3 mrpl-38 fbxb-36 B0416.3 iff-1 sre-29 W01D2.3 Y113G7A.14 hrde-2 pfn-2 phat-8 nhr-272 npr-16
ztf-1 F15A4.5 ncs-6 cest-27 hrpu-2 nhr-180 H10D18.5 srd-44 vha-15 str-41 alkb-1 nlp-10 C08F1.8 C03C10.5 dpf-6 srd-33 W01A8.8 F28E10.1 men-1 sri-48 msrp-3 Y105C5B.15 kcc-2 clec-190 W05F2.7
F43E2.6 srd-69 nol-58 sup-10 D1086.18 mdl-1 mics-1 myrf-1 ZC449.2 daf-4 F19B10.11 C30E1.6 M02E1.1 srh-4 srw-72 hda-1 fmo-4 Y48G8AL.13 C04F6.7 lron-15 F36A2.14 C53C11.5 H32C10.1 F16B3.3 fbxa-164
clec-188 Y75B8A.33 dkf-2 nex-2 srbc-50 prk-1 C29F9.12 gtf-2E1 Y94H6A.7 gtnt-4 T08B6.9 cyn-10 pfd-3 his-2 sri-40 mes-6 rhr-2 lron-2 F52E10.4 F18C5.5 efn-4 C09E8.1 C48E7.1 let-418 F14H3.12
C56E6.9 srv-22 tads-1 fbxa-71 F19C7.2 dbn-1 K11D2.1 ZK287.1 nhr-100 rhgf-1 dac-1 hint-1 kin-6 F31B12.4 dop-1 ZK1320.9 pqe-1 F44F1.6 cutl-3 Y75B8A.18 E02H4.7 pag-3 nhr-275 F53F4.16 cnc-2
lpr-1 gei-14 snf-11 unc-4 W04A8.1 dhs-1 F55B12.2 pat-12 ubxn-3 lias-1 nlp-55 ptp-3 cnp-2 ZK418.11 fbxc-17 ceh-31 ciao-1 lmtr-2 Y73F8A.13 T19H5.7 rev-1 twk-20 hsp-90 sms-5 T09E11.10
T26C11.4 mob-1 snpc-1.4 Y38H8A.12 cutl-21 ife-3 C34C6.9 ZK666.14 tasp-1 fbxb-91 ssl-1 F23C8.11 F46H5.5 K02E10.5 srbc-25 rpl-3 nhr-135 rft-1 T23H2.3 pitr-3 irld-34 B0205.10 irld-32 C16A11.3 mop-25.3
Y9C12A.1 Y59H11AM.4 pole-1 F35F11.2 F59A2.5 col-171 ZK721.3 C47E12.14 nhr-260 srw-66 slc-25A32 nol-10 nck-1 nhr-199 czw-1 F29F11.20 Y18H1A.4 herd-1 T10C6.16 K11E4.1 C10G8.3 T02B11.4 myo-1 ztf-2 K11H12.8
R04B5.7 tmem-120 rpa-3 sftb-6 C13A10.1 nhr-152 smu-2 inx-9 F49C12.9 jkk-1 K03H6.5 F49B2.7 rpn-7 glb-20 clc-7 spp-5 fpn-1.2 F02E9.5 Y69A2AR.32 rpn-9 grk-1 str-9 nssp-2 exoc-7 F28H6.7
C05D12.5 srh-184 ceh-32 M04G7.2 col-98 melo-2 srh-288 Y7A5A.7 H25K10.2 C03B1.1 srp-5 Y37A1A.4 srw-8 rab-6.1 dhc-3 ins-18 egl-43 mltn-3 ZK1307.8 F43C9.2 Y17G7B.23 C50B8.4 sec-5 cyp-33C3 nuc-1
apx-1 ins-1 C14C11.2 crn-4 C15C6.2 smoc-1 pud-2.1 zip-11 Y48G9A.9 Y24D9A.5 spot-1 ZC101.1 ZK228.13 slc-9B.2 srt-74 gck-4 his-29 nhr-204 nas-27 pid-5 pqn-72 K06B4.3 dmsr-6 srh-38 Y39B6A.27
fmo-2 T11B7.1 ptr-12 grl-5 ipla-3 F34D10.4 C27H6.9 clec-49 Y45G12B.2 hrg-10 col-164 ZK84.4 tdo-2 T22C1.1 scl-25 nas-18 kola-2 F54B11.5 clec-124 F45D3.2 ccg-1 cyp-37B1 B0198.2 F38A1.8 mboa-2
rpl-9 nspa-7 prp-8 F59H6.3 C43F9.5 fau-1 dmd-4 pcp-1 let-630 xbx-4 clec-174 glo-4 skn-1 ubr-1 W03D2.9 unc-129 tln-1 C10G11.1 srg-68 C50F4.4 sra-1 tag-10 ZK1236.5 arl-3 C44C10.6
F38A1.9 sre-42 mps-2 spl-3 nep-26 sdpn-1 F10C2.5 R12B2.8 srh-248 Y19D10B.6 C55B7.11 F16G10.2 F26D2.13 hsp-6 T15B7.10 tag-335 plc-1 Y17D7C.1 F09C12.2 nhr-166 nas-39 T09B9.4 pals-30 F21D5.6 T19C3.4
Y116A8C.37 mlh-1 Y6G8.15 nssp-3 str-245 ttr-45 C31H1.7 nhr-16 him-4 T22F3.10 magu-1 kin-3 srlf-3 math-14 C18A11.6 C44B9.2 let-721 F28B4.4 C54F6.5 W10G11.4 pfs-2 C05C10.5 gln-3 dmsr-8 ZK945.7
W06F12.3 clec-82 srh-223 pitr-5 tomm-20 ssup-72 C44B11.1 col-113 K08C7.6 cox-5A mnr-1 ZC262.2 Y39A3CL.7 T04G9.6 T04A11.1 F40A3.7 Y71F9AL.7 lbp-2 F54C9.7 ZK1307.1 C54G6.2 helq-1 ZK822.1 Y77E11A.7 nmrk-1
Y45G12C.16 R01H2.1 ptr-2 H06I04.6 mecr-2 fubl-4 ZK1010.2 abi-1 lad-2 wrt-3 ugt-9 dnj-14 rpl-15 subs-4 lgc-55 wdfy-2 C04E6.4 F08D12.7 str-145 unc-2 F07C3.16 nud-2 R07G3.7 fbxb-51 spl-2
rad-50 F52A8.3 glo-3 Y105C5A.1 sup-18 C45B11.5 flp-20 Y48G10A.6 C34B2.3 C05B5.1 F14H12.7 nanp-1 tebp-2 Y37H2A.13 acbp-6 M7.8 F58B4.7 sel-12 F13E6.2 lips-1 Y105C5B.18 asah-2 rps-10 ccch-1 pals-8
F20E11.5 gst-3 str-67 str-171 scl-13 mks-6 ZK1010.6 srw-95 Y116A8C.463 sprp-4 K05F1.8 srdf-3 K05C4.2 adh-5 clp-6 acs-6 Y34D9A.8 C17F4.12 srh-290 gstk-1 vab-15 F08G12.11 gpa-3 Y45G12C.4 dpf-1
spp-25 dct-16 lit-1 frpr-2 F35D2.3 txdc-17 nssp-72 ten-1 C04E6.8 hach-1 Y54F10BM.20 ran-1 C39B5.14 Y62H9A.8 fipr-6 moe-3 C15F1.5 E03G2.1 rgef-1 T27E7.4 glb-15 Y82E9BR.6 C28C12.12 R119.3 luc-7L3
R09D1.12 F17E5.2 C15C7.6 oef-1 T07D3.2 F09C8.1 egl-8 Y57G11C.21 srbc-55 C05B5.5 zhit-3 srbc-36 mrps-11 F36F2.7 dhhc-4 C29F7.3 rpt-2 C44F1.1 Y76B12C.9 F33H2.2 R12B2.7 Y40H7A.2 sax-1 npr-20 eef-1B.1
srv-15 msp-152 T19C3.5 mdt-21 gtnt-58 F07C6.4 F21C10.1 tsfm-1 str-229 fbxc-35 gst-42 F55A3.2 nspa-4 F35D2.6 F58F6.5 grd-15 twk-32 clec-64 nhr-249 ska-3 D2021.4 Y52E8A.2 sur-2 abu-14 F53B1.8
mtcl-1 pix-1 F28F9.3 srg-38 T25B2.2 set-25 col-135 F55C10.5 gst-23 Y53F4B.18 dbd-16 vha-20 nol-9 Y69A2AR.19 tdpt-1 T07F8.4 sars-1 ugt-38 clec-246 memb-1 nstp-4 set-2 F47E1.17 K04C2.3 pqn-65
elo-8 K08D12.3 T27F6.6 T10H4.13 fbxa-139 Y43C5A.4 eat-18 srw-48 K10C2.6 let-383 sel-7 rps-15 unc-89 nhr-148 C27H5.6 eor-1 unc-47 cutl-20 sygl-1 R06A10.5 Y50D4B.2 F47G3.3 spr-3 F01G12.1 ZK637.12
nhr-9 F09E5.8 ldp-1 F44E7.12 herc-1 cutl-28 F20C5.7 gtnt-10 fbxc-23 C50F2.4 F53E10.1 F37H8.5 oac-3 sri-14 scpr-1 K04G2.10 C33D9.10 W02H5.12 C01A2.6 enu-3.3 sql-1 F38B6.7 twk-6 tbc-6 C25A1.16
K07F5.6 clec-245 C56E10.3 F35B3.7 unc-45 fbxa-62 hat-1 kmo-2 fbxb-97 srg-23 npax-1 F52E1.17 C24D10.6 acr-11 sel-13 kri-1 gtnt-45 T04C12.7 myrf-2 W10C4.1 tlf-1 F19B6.3 R13D11.11 copa-1 H12I13.2
mlc-5 B0334.10 K02C4.5 Y18H1A.15 C40A11.4 iscu-1 pudl-1 cdkr-3 Y39B6A.7 Y55D5A.2 F59A7.8 Y53C12A.6 F28B12.6 mfsd-8.5 Y110A2AL.1 srh-308 nhr-41 her-1 acs-25 msp-19 axl-1 sdz-2 K03H1.13 nhr-101 unc-119
fem-2 nlp-9 C07H6.2 dnj-25 arp-1 nkcc-1 T05F1.8 F22F7.7 his-30 sysm-1 Y25C1A.8 his-38 F55D1.1 T02G5.7 Y61A9LA.3 mrpl-45 K11H3.4 ctsa-4.1 clec-88 F46F5.12 T09E11.3 F47B7.5 hot-7 F26F2.7 sma-1
ZK354.9 mihp-1 K09H9.7 ZK418.6 srh-7 C13B9.2 str-112 T24C2.3 W09G12.10 acs-22 Y39B6A.25 spds-1 coa-4 F55H2.5 T22F3.2 fbxl-2 rnp-5 F53B1.9 str-263 egl-30 C01G12.16 taf-13 T23G5.2 Y65B4BR.1 acp-2
lipl-1 clc-18 H20J04.6 srbc-64 Y73B3A.4 Y24D9A.7 C10C6.7 Y40A1A.1 dpy-20 pcp-3 grl-19 sre-5 dvc-1 bath-31 prg-2 ppm-1.H ttr-52 hrg-5 pot-1 nos-2 C52B9.8 R11G10.3 snpc-4 Y54G11A.4 ceh-18
cel-1 xpf-1 egl-15 npp-14 pdha-1 mls-1 T01B7.5 osp-1 F54H12.8 hosl-1 gasr-8 ptr-17 rga-5 pnk-1 rskn-1 nhr-2 ddx-35 rpl-22 K12H6.10 T27A8.4 C08B11.9 dct-8 C34F11.5 Y65B4A.7 gly-8
T28B8.1 tmem-135 F49F1.12 R05G9.5 ZK1225.1 luc-7L gck-1 Y59A8B.24 F46A8.6 nhr-250 C28D4.4 gfat-1 Y75B8A.32 Y38H6C.21 klp-6 nhr-268 srh-233 cex-1 F26C11.3 tut-2 W08F4.11 sep-1 prx-19 atgp-1 W09C3.1
fbxb-87 C46G7.5 T27F6.8 C37H5.14 daf-6 siah-1 K12D12.5 test-1 pnc-1 C36B1.9 mct-1 mter-4 egl-17 nhr-76 glct-6 Y56A3A.16 C06H5.8 T11G6.5 C25A11.2 fnta-1 F32D8.15 F33D11.1 pugs-4 fil-1 praf-3
nssp-90 F40H6.5 Y82E9BR.5 rbx-2 F13H10.9 Y51H7C.12 tbb-1 F25B3.4 R05G6.9 rpl-37.1 C54F6.18 cept-2 cyn-6 ldh-1 spig-9 T28A11.16 T20D4.19 R160.4 nssp-35 K02B12.2 jph-1 idh-1 btf-1 scl-24 nmur-3
zfp-1 srz-1 Y39B6A.18 cyn-7 asg-2 F54F11.1 vps-39 Y102A5C.36 Y45F10C.1 hlh-16 mpst-4 glb-16 clc-14 ztf-18 W08E12.9 ZK742.4 C09E7.10 his-40 gst-40 let-711 cth-1 T19A6.1 fbxb-69 mgl-1 lst-6
mtl-1 plk-3 DY3.8 W06G6.9 nlp-50 T05H4.4 K10D3.6 ZK892.6 Y51H4A.23 clec-77 Y54G2A.40 asah-1 unc-22 gna-1 T26G10.4 sol-2 Y57G11C.1144 F48G7.8 nas-32 pas-7 cysl-4 mat-1 T09F3.2 F58E2.4 K04A8.10
Y116A8A.4 C54H2.4 F13C5.2 zyg-11 cpna-5 dod-6 fbxa-25 oac-48 srd-1 F31B9.3 arc-1 kola-4 chdh-1 cyn-5 gst-10 Y119C1B.1 sru-6 W10G11.2 lido-11 R09D1.14 appg-1 wshc-5 Y62H9A.1 fbxa-118 R102.4
scc-2 D1007.10 C08B6.14 F14H3.6 Y51H4A.935 ZC376.8 hpa-1 cgef-1 akt-2 21ur-14777 cest-33 W05B2.7 Y43B11AL.1 icp-1 C39E6.2 mtp-18 srg-66 C25F6.8 scrm-3 unc-73 C33D3.5 dgn-1 Y51H4A.5 spch-3 fbxa-136
cdc-25.2 cash-1 mvb-12 gst-27 F36D4.4 F35E2.5 C54F6.3 dao-4 lron-7 tag-97 T13C5.9 mxt-1 ceh-33 C18E9.5 hil-2 btb-16 C02F5.13 F25H5.8 F17A2.4 R02D5.6 M70.5 mapk-15 paqr-1 F23H11.2 K09F6.11
R11A5.3 F18A11.5 C37C3.10 nepr-1 T16H12.2 W07E6.5 srb-3 vamp-7 D2030.3 cft-1 K06A5.3 Y32F6A.4 F26A3.4 W10G6.6 wah-1 Y57G11C.1131 try-16 acs-14 hpo-36 nhr-219 C03B1.2 ugt-35 sri-21 ccz-1 best-1
ceh-28 snu-66 dhs-26 rsr-2 igeg-2 bbs-2 gldr-2 str-231 K08D8.10 spc-2 F32H2.11 ZC404.1 slr-2 C09D4.1 srlf-31 F02C12.2 T03F1.12 phat-2 C29E4.12 F58H10.1 Y9D1A.2 dpff-1 cpsf-4 ven-1 nex-4
Y57G7A.11 ZK328.6 let-4 crim-1 ulp-5 Y51B9A.5 syx-18 gst-7 gtnt-40 sri-69 ins-32 gcy-19 B0228.7 sec-3 clec-5 ric-4 haf-3 hda-4 nssp-29 lag-1 Y71F9AR.2 cnc-11 shq-1 lnp-1 Y8A9A.2
best-23 igcm-3 C52A10.3 ZK1321.4 ZC190.4 B0393.5 nssp-25 mcm-7 F55D12.5 Y6E2A.7 oac-50 glh-1 xol-1 gld-1 dnbp-1 R08E5.1 ttc-5 F28B1.3 srj-7 dpy-7 M04B2.4 clec-50 H42K12.3 Y45F10A.7 Y40B10B.1
pnp-1 W02H5.16 M03A8.3 F46F5.8 K06A1.2 peb-1 Y92H12A.5 str-208 pqn-11 clec-210 C18D11.10 fbn-1 K10G4.10 srsx-27 mak-2 ins-3 T19D12.6 sto-2 Y39G8B.9 T26C12.2 npr-18 Y59E9AR.9 F49E2.5 F11G11.4 his-51
gst-15 cdk-14 sem-2 C55H1.1 zig-2 B0379.6 F54C1.8 K10D6.3 usip-1 srx-47 VY10G11R.1 F01F1.14 F36D1.5 let-2 Y51H7BR.8 Y43B11AR.3 aat-5 twk-34 cids-2 sft-4 gei-3 F26C11.4 ksr-1 srx-12 K08D8.7
hxk-1 mltn-2 R07E5.11 glna-1 coq-5 C46F11.4 cyn-1 F36H1.11 ztf-11 Y41C4A.11 K02B7.3 twk-13 Y73B6BL.37 C50H2.13 hum-2 ZK909.7 tbc-13 Y49E10.25 cdc-37 ZK783.6 B0238.15 sre-48 ceh-9 Y39A1A.10 aaim-1
K07A1.20 clpr-4 C38D4.7 fbxb-8 ZK637.15 hog-1 Y48G8AR.3 AC8.3 plk-2 Y102A5C.4 csb-1 B0507.1 fbxc-28 str-248 glr-7 gnrr-4 C17D12.9 sel-10 drr-2 F38B6.2 srh-98 F09C11.1 K12B6.8 clec-76 coh-4
Y116A8C.20 F53F8.5 H28G03.3 C25F9.5 tbx-2 pyt-1 tsct-1 Y75B12B.1 pgp-14 msrp-1 srt-2 Y71F9B.13 clec-165 sri-65 set-31 col-120 F59D12.2 stip-1 W03D2.6 F57G12.1 fbxa-92 F25F8.1 txdc-9 str-69 H06A10.1
ZK185.4 F08F3.8 F40G9.6 F34H10.2 F46E10.3 F09D12.2 str-258 gtsf-1 mct-2 F59A1.12 dpsm-1 fzy-1 jmjc-1 hmg-1.2 bud-13 srv-2 pfn-3 nhr-220 F25H2.12 C01B7.5 E03H12.4 C05A2.4 T08B1.4 kin-5 M04D5.3
C15B12.4 dbd-6 syp-4 cyp-33C4 snt-2 adh-1 wts-1 ubc-3 mtcu-1 T24C12.4 ccm-2 M01B2.10 gpa-9 rnp-4 ags-3 spe-27 oat-1 glrx-5 W04G5.16 B0310.1 C02H6.3 C55C2.3 noca-2 M01E5.2 osm-11
ptr-5 set-32 srw-96 gmeb-3 pgap-2 alh-12 ZK1248.4 mtcu-2 col-176 smap-1 brp-1 ucr-2.3 abu-9 C28D4.8 F52C6.2 mre-11 T28F4.4 pup-2 F26D2.14 str-233 C24A3.2 C33B4.5 eif-3.G F10G7.5 mex-1
F33C8.4 lron-14 dus-2 srv-8 timm-17B.2 W07G4.8 dhgd-1 Y73B6BL.31 F44F4.10 C26E1.2 cest-5.2 ptr-1 T06A10.2 F48E8.8 agns-1 Y61A9LA.1 Y75B8A.19 nssp-28 melo-3 gcc-1 smc-4 arle-14 zfh-2 fig-1 spe-58
rad-54.L2 egl-9 arrd-17 T24H7.2 Y39G8B.1 pqn-26 rsu-1 npr-35 F56A8.5 F01G4.6 pqn-36 C42D4.13 linc-121 Y58A7A.3 srh-264 C11G10.2 pah-1 acc-2 snfc-5 cogc-2 M05B5.7 tag-18 nabp-1 amdh-1 C43D7.8
F20D6.11 prcc-1 T08E11.8 T05E12.8 tsen-34 csa-1 nth-1 nssp-82 Y75B7AR.1 lbp-4 srt-45 F22E5.17 T01G6.10 C14C11.4 spp-8 C14A11.2 rpb-3 atm-1 rpl-37.2 C08F8.15 C29A12.1 C04E12.2 uncp-18 T22B2.5 npp-9
F23A7.8 adt-2 pri-2 srv-29 R09E10.13 srz-101 F52E1.14 B0496.6 nhr-38 snb-2 E01G4.5 lgc-21 W08F4.10 osg-1 C52E2.5 F14B8.6 W01B6.3 F54B11.8 lurp-1 sepa-1 Y105E8A.2 F53A3.1 srz-5 C44H9.5 rpl-31
fmo-1 K04F1.9 nlp-69 dyf-2 cbpl-1 T12G3.6 yif-1 fbxa-181 Y59H11AM.1 hlh-27 end-3 dph-1 sec-12 H10E21.5 srw-132 gly-21 egl-21 C48B6.4 idpp-7 B0391.14 mecr-1 R05D7.2 ndub-6 vha-7 M176.5
R01H10.4 C45B2.8 F46G10.1 gab-1 C55A6.1 dnj-28 irg-4 cic-1 chtl-1 F25E5.2 sri-31 Y105E8A.21 R10E4.6 prmt-1 C39B5.2 F56C11.3 F35D11.1 K02A6.3 rbm-12 F32B4.5 F22G12.3 ppk-1 B0365.9 tbb-4 R74.8
pgs-1 msrp-4 F09C6.11 W10C8.3 lido-13 T10C6.6 sru-2 dim-1 lin-10 clc-1 npl-4.2 sams-5 F26F4.12 F42A10.6 R186.8 K09H11.11 alg-2 W05F2.4 ubc-12 swt-7 cutl-26 R08D7.7 str-46 C25F6.1 znf-706
clik-2 C01B7.7 B0034.4 smg-9 jmjd-5 aco-2 W03G1.8 srt-27 comt-1 T16D1.1 ndua-2 rol-8 srpa-72 F07E5.5 F19C7.5 C18B12.4 Y55F3C.9 gpd-2 exos-1 Y6G8.14 B0024.18 C07G1.6 lact-8 nra-3 C24H12.6
arrd-4 Y51H4A.937 Y48E1C.1 C46F11.6 F16H6.8 T07F8.1 Y26G10.5 Y57A10A.13 F55F8.7 his-41 kca-1 irld-12 T19D2.3 nhr-153 oac-27 F07C4.11 F58E2.5 gstk-2 mrpl-39 C44H9.6 sre-26 F43C11.2 spin-3 tufm-2 Y17G7B.8
gsto-2 T25B9.3 Y73C8C.10 F30F8.1 Y66D12A.6 par-3 mml-1 insc-1 drr-1 ogdh-2 W06D11.3 ZK858.6 gpn-1 nlp-35 aka-1 K04G2.9 ubr-4 vps-50 W09G12.8 ace-1 grd-9 C01G5.5 F19B10.10 F21F8.5 lite-1
F14D7.18 sfxn-2 dip-2 C26B2.2 ngp-1 Y54E5A.5 hpa-2 Y17G9B.11 T14B1.1 pax-1 gpi-1 ZK1307.3 F10G7.6 Y48G8AL.7 fat-1 got-2.2 col-168 dhs-17 F14F9.5 odd-2 C30A5.16 eya-1 ttr-12 T02G6.2 W01H2.2
C02G6.1 F57A10.2 F45E1.1 dod-21 srh-291 madf-6 hyls-1 pigv-1 Y17G9B.8 F53C3.6 ZK856.5 gcy-9 aps-1 asd-2 sri-63 pms-2 str-13 pcca-1 ncr-2 zmp-3 klp-10 W03G11.4 oct-2 nsph-4.3 Y38H8A.1
F33D4.4 ben-1 nhr-94 rpb-10 glr-5 bgnt-1.8 hum-5 dct-12 T25B9.11 C06C3.7 Y97E10AR.6 rpl-6 F44D12.8 oac-15 cht-3 clh-1 ric-19 nhr-256 srv-34 agr-1 aldo-1 nep-9 gcy-18 D1007.8 dock-11
rad-51 ilkp-1 ttbk-2.1 pac-1 mab-7 col-53 C32F10.4 nspa-5 fbxb-13 tag-180 C39E9.7 C45H4.13 F14H3.4 pqn-57 pdtf-1 lgc-24 C01B4.6 vars-1 C49F5.3 nhr-229 nspa-2 lipl-6 acs-7 F22E5.20 col-163
cpb-3 D1053.4 skr-16 T16A9.3 nspd-10 pigu-1 flp-15 cul-6 ets-6 ttr-46 rrp-8 F35F10.1 T28D9.4 srh-255 ZK682.7 srh-113 htt-1 ent-7 F54E2.4 snf-3 dmd-9 T09B4.3 srbc-12 gldi-11 Y105E8B.11
Y53F4B.51 nhr-230 nep-16 ZK632.4 ceh-74 srt-12 ath-1 bltp-3B prx-3 rpi-2 K09B11.5 com-1 sluh-7 F46E10.18 E02H9.3 F44E2.10 idpp-8 B0391.3 C26D10.4 K10F12.7 srg-46 morc-1 mdh-2 ints-3 picc-1
pfd-4 nte-1 sre-56 ZK616.2 T13H5.8 dep-1 Y56A3A.33 F48C1.11 ttr-56 ncbp-1 aagr-2 F22B3.10 F47G3.1 egl-6 nphp-2 lgc-11 Y51H4A.13 srv-21 Y17G9B.2 C24D10.4 C24A8.6 grl-1 srbc-3 ZK218.4 Y73F8A.23
C38D9.2 btb-9 C01G6.2 slt-1 puf-7 F55D12.6 ttc-7 F08D12.3 C05D9.4 stha-3 ZK546.7 ZK1320.7 R13H4.6 vglu-2 dct-15 F43G9.4 tba-7 C06C3.10 T04A8.7 zif-1 F55F3.4 Y54G2A.32 scl-2 dys-1 H14N18.4
